Organism: Homo sapiens
Source: Enrichr library Jensen COMPARTMENTS
Set type: proteins located in a subcellular compartment
Resource: http://compartments.jensenlab.org/

Genes (1321):
RHEB, P2RX1, RAB22A, ZG16, SMURF2, GRIA2, STOML3, KCND2, SYT12, EEF2, CDH13, WASL, TICAM2, KIF16B, PLA2G4B, RCC2, BIRC3, TGFA, MYO1B, VTI1A, UNC5B, MTX3, ATP2B1, CLCN4, BCL2L1,
PGAP6, HIP1, CNIH3, ACACB, RAB11FIP2, CD59, SNX8, BCL2L2-PABPN1, BST2, MARCHF5, ATP6V1D, BNIP3L, USP30, ANXA8, SNX20, RPS27A, LRP12, TSPAN1, SYNPR, SLC6A4, SPHK2, FAR2, SLC35F6, MLC1, SNAP29,
TLR4, SEC23B, RET, CFTR, MIGA1, ATP6V0A1, WNT3, CHMP5, GNAI1, UBAP1, DOC2A, SLC30A5, CD63, EPHB1, CD79A, KIF13A, CD1C, GDAP1, ABCD3, TF, TRAF6, CAMK2B, KRAS, CBL, CDH15,
LTB4R, CD1B, TRIP11, TYRP1, PTGIS, HMOX1, BAD, ATF2, NECAP2, HCK, GABARAPL1, PXMP4, SNAPIN, CTNNA1, SMPD2, RAB43, WNT7A, PEX26, CNGA4, RAB34, KMO, KCNE1, SLC18A2, TYR, SELE,
ARID3C, PDZK1, ADAM17, CYB5R3, FCHO2, HLA-DQA2, VTA1, OCA2, PIK3R4, VPS37B, EMD, CNIH1, ABCB4, GPRC5B, APP, CLVS2, SPART, GOPC, MCFD2, CPTP, GAD1, SLC48A1, PICALM, DCT, ANPEP,
HGS, RAB11A, RAB11FIP1, DLL1, TLR1, KCNMA1, CD74, MFF, SREBF2, RGMB, NDRG1, SLC2A1, RIT2, GHSR, B2M, ATG16L1, ACSL3, ABCD2, BORCS5, ACBD5, ITPR2, SNX10, SYT11, APLP2, TSPAN15,
COPG2, SLC15A3, PPP1CC, NPC1, VASN, SYT5, GRIA3, GGA2, UBB, FGD2, ECE1, SARM1, SLC38A9, RAB13, PARM1, SYPL2, VPS39, SLC66A1LP, NPHS2, CYB5A, CHGA, OSBPL9, CAV1, NRGN, PEX3,
AP1B1, XPO1, ATP11C, VAMP1, GNAI3, VCL, CHMP7, VTI1B, LAMP2, MYO1D, VMA21, IRAK1, ITM2C, RMC1, CD9, PLSCR1, SYNE3, CRIPTO, CACNG8, NTRK1, SPG21, VPS36, MARCHF3, AKAP6, COLEC12,
DAPK3, VPS33B, MFN1, UNC5A, HLA-B, SNX5, ATP2B4, LAMTOR1, SLC6A17, SORBS1, MTERF3, ATP1B3, DECR2, SPG11, VPS45, STX1A, LAMTOR4, VDAC2, PXMP2, SV2A, CHMP4A, ABCA1, ITPR3, PML, PPP2R2B,
SYT6, PLEKHM1, PLEKHF2, PEX12, OSTM1, PEX5L, PAG1, ATP6V1G2, TRPM8, GUCY2F, CP, CDH1, ANXA2, ACOX1, ARG1, KCNH1, CDH2, TMEM79, VAMP3, ATG2A, HLA-F, ARF1, LRP8, SEC24D, PHACTR2,
CHMP6, UBE2D3, SERPINA5, SLC39A4, EQTN, EPHA4, GRIA4, ADCYAP1R1, LAT2, HAX1, PMAIP1, MSTO1, ANTXR2, RHOT1, SORT1, HLA-DRB5, CYB561A3, WIPI2, CEMIP, FASLG, MTMR2, PMEL, MTX2, AP4B1, PTPRN2,
ZFYVE26, VPS37A, SAMM50, GFAP, EMP2, DRD2, PCYOX1L, MAOB, FZD5, GOSR2, HSPA8, MT3, ULK2, PRKACA, SLC49A4, TRPC5, SNX2, GNPAT, ATP1B1, VPS4B, CUZD1, AP3D1, AP1S3, CNIH2, PI4KA,
ENTPD4, RNF185, APOB, CDHR5, ATG2B, FLOT2, EFNB1, MAP1LC3A, ANKFY1, SLC44A2, GRIA1, EPN1, MTARC1, ENPEP, AGPAT5, SYP, HLA-DRA, SYT2, PLA2G4E, SCARB1, OCRL, RTN4IP1, COPB1, RHOB, EHD4,
ACE2, SPATA19, ACAP2, BOK, FCGR1BP, KCNA5, STK11IP, PKD1, DIO3, RAB38, PRKAR2B, SEMA4C, SLC2A8, AREG, AP1M1, RRAGB, ATP5MC3, ARL8B, BORCS7, SCYL2, TBK1, RAB8B, CNOT1, AP2B1, RPN2,
VAMP7, LRPPRC, MARCO, EPS15, CLVS1, RPTOR, SYPL1, ZFYVE16, SCN5A, SLC29A3, ABCC10, MOAP1, BLOC1S1, SYCN, PARK7, ABCD1, FOLR1, PEX1, ITGB3, DRAM1, SRC, VAC14, DAGLB, HTR2A, MLXIP,
STX3, BECN1, EPHA8, GPR161, BRI3BP, STARD3, MAP1LC3B2, TEX101, ANXA6, NAPA, SYT3, ATP6V0D1, CD68, LNPEP, RTN4RL1, RHO, CD55, ATG12, PTPRC, SLC9A1, DNM2, SYN1, ADAM30, CLCN5, SNAP91,
KIRREL1, RFTN1, CD36, SYT9, GABARAP, MFN2, FAIM2, RFFL, VPS41, RAB9A, IZUMO1, STX7, NSF, CHMP1B, TMEM74, MYO6, PMEPA1, FUNDC1, TMEM150C, RAB9B, ATP6V1B1, MDM2, ERBB2, VPS13C, HK1,
PTK2B, PRKAR1A, EIF5A, TMEM59, OTOF, TLR6, MAVS, MAP1LC3C, SH3GL3, TEKT3, GDAP2, GUCY2D, EHD1, CD300LG, FAM170B, PGAM5, IKBKB, ANXA1, WDR83, SLC32A1, TH, CLTA, RAC2, CD207, TOMM7,
SULF1, WNT7B, LETMD1, SYNE4, DMXL2, ASS1, SNX16, TM9SF2, P2RX4, ITSN1, SLC7A14, HLA-DOA, KCNE3, AAK1, DBNL, SBF2, THBD, LRP6, PRNP, WNT4, ATP6V0D2, PAM, VPS18, IQGAP1, VPS52,
NSG2, SEC31A, MVB12B, SEC23IP, MIGA2, INPP5D, ATP6V0E1, VPS28, WNT6, COPZ1, CLCA1, ATG9A, ANKZF1, CTSD, BPHL, HADHB, DBH, VLDLR, CD1A, TFRC, STAM2, MYO1A, ZNRF1, RAP2C, ZPBP,
TM6SF1, DMPK, AP1S2, KREMEN2, TMED7, HIP1R, SEC24A, ARID3A, FIG4, LRP4, PI4KB, MAPK3, RAB5C, RNF13, MCOLN1, IFITM3, LY96, SLC17A7, PEX2, PEX11B, BLOC1S2, SCARB2, CASP8, GNAI2, VPS4A,
LIPE, ABCB9, SNX14, CD1D, TOMM22, RAB15, MCL1, PCYOX1, LRP10, ATP6V1E1, NTSR1, TMEM106B, SPATA18, AP4S1, BSG, CACNG4, SVOP, SLC17A5, RAB5A, CLCN3, SLC34A1, ZNRF2, BACE1, SYT4, SYNGR4,
SNX18, VAT1, PEX14, ZDHHC13, HGSNAT, KDR, RAB11B, SLC66A1, MYOF, STEAP2, HLA-DMA, CPE, P2RX3, NOS3, ATP5MC2, SLC22A17, KIAA0319, CASP3, SPNS3, RAB11FIP3, PPT1, RAB32, SPNS1, GNPNAT1, ZP3,
SNN, SNX13, STOM, ABCC8, SPRED1, RPH3A, CD48, WDR11, ATP6V1A, GABARAPL2, NDFIP1, TRADD, ACAP1, CBLC, RAB27A, GPAM, HLA-DMB, RAB1B, SYN3, SMO, F2R, RAB31, MALL, BCL2L11, ABCA2,
LLGL1, CLEC16A, RND2, RHOD, AP1G1, CNR1, GNB4, AP3B2, RAC1, PLIN3, RAB11FIP5, SPPL2A, DLC1, ATP13A2, RAB2A, COPZ2, ITM2B, ADCY1, BCL10, GALNTL5, KCNQ1, CDC50A, GGA1, CTNNB1, LAMTOR3,
TGFBR2, BORCS8, SH3GLB1, PEX11A, SLC15A4, ACSL1, CHMP4C, SPPL2C, RAB17, SYNJ1, VPS16, SYNJ2BP, RRAGC, IMPDH2, HBEGF, SNX4, GABARAPL3, SDCBP, PEX5, ABCB6, TLR3, NUTF2, S1PR1, LAMP1, TMEM175,
FUNDC2, CD8B, ANXA13, GLMP, TLR7, TMEM165, PLEKHB2, SYTL4, LRP2, CD320, CYB5R1, SV2C, SYNE2, RAB20, SYT10, FADD, FURIN, SLC11A1, CLN5, MICALL1, VAMP8, STX5, EFNA5, PTPRN, SEC23A,
DHCR7, HMGCR, MITD1, MAP2K2, DAO, DCSTAMP, PSAP, SPACA1, SELP, STAB2, ADCY2, MUL1, EZR, SIGMAR1, HSD17B6, SUN1, TMEM9B, TTC1, STAT6, VPS26A, LMBRD1, ACKR3, SCAP, BBC3, NDFIP2,
NUP62, TMED2, WDR41, NLRX1, SYNE1, APPL1, CHMP4B, CD4, TMEM184A, CACNG2, CD226, RABEPK, PIP4P2, ATAT1, MMGT1, COPE, MAP1LC3B, TMBIM1, PIP4P1, RMDN3, ICAM1, DEPDC5, BAX, MTX1, VDAC1,
GK2, CLTC, FZD2, MAL, KASH5, ICA1, PRAF2, TOMM20L, PACSIN2, SEC24B, MYOC, CPT1A, DNAJC5, PI4K2A, SCGN, KDELR1, TEK, SLC9A7, ARRB1, ARHGAP32, ATP6AP1, USO1, SLC6A3, RB1CC1, AMN,
ABCA5, TAB2, DMBT1, SYNRG, SLC27A2, ATP6V0E2, TMEM35A, LITAF, RASSF9, UBAP1L, CNP, CAMK2D, VPS29, TOMM20, AP3M1, PLVAP, BNIP3, SNF8, REP15, DAB2, PLD6, TMEM163, GPLD1, VPS33A, GJA1,
ABCD4, TNK2, PEX19, ATP6V1H, PRKCZ, MAPK1, ITGA1, MPV17L, RAB5B, CCZ1B, SLA2, TNFRSF1B, DLG4, WNT1, RTN4RL2, PIKFYVE, CD164, AGK, DIPK2A, ATP6V0A2, DHRS4, WASF1, SLC30A8, MGST1, SLC2A4,
CSK, CLCN7, STX8, ST20, EGF, NAPB, CLCN6, PEX6, TMEM63A, RHOQ, LDLRAD4, AP1G2, HPSE, MYO7A, CEACAM1, UBA52, ATP6V1C1, WDFY3, TBC1D5, CAVIN3, BMPR2, CNGA2, GAA, CXADR, CYBA,
SV2B, SLC30A4, AP2M1, LRRK2, SAR1B, RAB11FIP4, SLC44A1, TNR, RAB23, RPS6KB1, AP2A1, MTCH2, TOM1L1, SNX17, WIPI1, LPIN1, CHMP1A, SYNDIG1, LAMP3, NFAM1, INSR, GNB2, APPL2, GIMAP5, MIEF2,
SLC3A1, MTARC2, DRAM2, ATP1A1, ARFGEF3, PIK3C3, USP8, GRB14, SGCA, UBC, STAB1, CALCOCO2, ABCA3, GNA11, PLLP, DMD, IRAK2, GAD2, SCAMP5, SCG3, LAMP5, SYT7, AKAP1, SLC17A8, BTK,
CARD11, HLA-C, EPS15L1, SYT1, DDX3X, TICAM1, MEAK7, TSPO, MIEF1, NCSTN, TRIM23, DTNBP1, PLD1, AP3B1, TCIRG1, TNFRSF1A, SUN2, EVA1A, NCALD, HLA-DPA1, RETSAT, PRKAR2A, CLTCL1, MYADM, SLC26A7,
CA4, SLC30A2, KCNA3, GABRA2, TPCN1, SGIP1, HLA-A, MARCHF1, KIF18A, IKBKE, LCP2, TMEM192, ATP6V1G1, RUFY1, PLEKHM2, MARCHF8, GPAT2, GPC1, SNX19, EHD3, BAK1, FNDC5, ATP8B3, RAMP2, BCL2A1,
NAPG, PCDH7, SLC6A2, CBARP, ATP9A, FNBP1, COL6A1, CAMK2A, ABCA7, RAP2B, WASHC2C, NAV3, ATP6V1C2, DKK1, ACSL5, LEPROT, CUBN, RNF152, RAB39A, ITGB1, SLC36A1, CYBB, CAV2, AP1S1, CLN3,
PICK1, ATRAID, SNX25, ARL8A, MARCHF2, CORO1A, RANGRF, IFI27, AMBRA1, PEX13, SPRED2, ENPP1, TECPR1, ELAPOR1, TOMM40L, DPP4, AHNAK, RAB35, ACP2, IRAK4, SOX10, STARD3NL, DENND1A, TLR9, SEC13,
CACNG3, CD46, SH3GL2, SYNGR3, HYAL2, VPS25, RBSN, TOMM34, RHOV, RAB8A, WASH4P, PLEKHF1, ATP8A1, SLC12A4, EDNRB, CNGB1, STX12, ATP6V0A4, EEF1A2, HSD17B4, HLA-DPB1, PGK1, ATP11A, IRS1, VDAC3,
PLA1A, CYB5B, RILP, OSBPL1A, QTRT2, ITGA2B, SLC45A2, RHOT2, CTTN, ZFYVE28, GRIP1, PTGS2, JAK2, CD14, IRGM, AP5B1, OPRM1, TIGAR, RAB27B, SLC9A9, ANXA8L1, CD163, ROR2, MAP3K7, CLTB,
ADAM8, MYO1C, MTMR4, STOML2, GHRHR, PTCH1, OSBPL11, NOSTRIN, PNPLA8, QTRT1, ANXA3, ZFYVE27, OPRD1, ANTXR1, ZFYVE9, AP4E1, AP5S1, ALDH3A2, MFSD8, RFTN2, SYNGR2, WDR44, CISD2, VAMP2, AFTPH,
PEX16, TMEM109, MAOA, ACRBP, VPS35, SNX6, ERLIN2, SERPINH1, CAPN2, TNF, PGR, DLG1, PEX11G, RAB21, RAF1, ATG14, FAR1, TMEM138, ATG16L2, RAB10, SIDT2, C3W5P5, RGS19, NEU1, ITLN1,
HLA-DOB, VPS37C, ATAD1, HSP90AB1, ATP6V0C, STX17, WDR45B, FCGR1A, FZD4, SNX21, MRC1, MIOS, ATP6V0B, SLC26A11, SEC24C, MYL11, ATP6V1B2, CTNS, SCYL1, ARCN1, BMF, SH3GL1, M6PR, COPA, PEX10,
TRPC4, NECAP1, CPT1B, SNX3, WNT5A, COPB2, LAPTM5, CORO1C, ANGPT1, EFHD2, REPS1, FLOT1, PINK1, RPH3AL, GK, STXBP2, ACSL4, LRP3, SPARC, HLA-DRB1, LMAN1, LAMTOR2, EXOC3, DAG1, MMD,
GOLIM4, HLA-G, EHD2, RAB26, SLC25A46, BORCS6, RSAD2, SREBF1, FIS1, PSEN1, TAB3, LAMTOR5, STAM, AP1M2, HLA-E, SDC4, SLC17A6, CAVIN1, TLR8, FAS, ARF6, RRAGA, INPP5B, BCL2L10, FCHO1,
GPHRB, TOMM6, HSPD1, TMEM225, GPR143, LCK, CISD1, IGF2R, LTC4S, SLC18A3, NME1, LAT, TSG101, TMEM9, ATP6V1G3, EEA1, TMEM190, MTOR, LDLR, DNAJC13, HDAC6, BCL2L2, SPNS2, KXD1, PCSK4,
RAB12, TOMM5, LDHB, TAB1, AQP6, GPM6B, CYP27B1, AGPS, ADGRG1, CHMP2A, PODXL, THY1, TLR2, RAB3A, SLC11A2, RIPK1, WDR45, VMA12, OPA1, ATP6V1F, ZDHHC2, ATP11B, TM9SF1, CCZ1, CAT,
GPR137B, BORCS8-MEF2B, STEAP1, CSPG5, VMP1, NCF4, MGARP, MARCHF9, SNX27, SEC31B, SCAMP2, MYD88, INPP5F, CBLB, VPS53, E9PJC4, COPG1, EPN2, ARRB2, TRAF2, TOMM70, SYNJ2, AP2S1, WASH6P, ATP1A2,
ANK2, SH3BP4, STING1, POPDC1, WLS, GBA1, ITPR1, EEF1A1, SNCA, AIFM2, MVB12A, WASHC2A, SCARF1, CNTN1, HM13, MYO19, SLC30A3, ACP3, CAV3, SLC9A6, TGFBR1, CAMK2G, PNPLA7, PLA2G4F, AP5M1,
SPACA3, PPP1R15A, TMX3, SLC22A6, NXNL1, SLC18A1, EPN3, SHH, SYNGR1, AMPH, OLR1, AZU1, VPS37D, PHB2, CHMP2B, NTRK2, BID, CLIP3, AP2A2, RAB14, SNX1, DNM1L, RAP2A, ZDHHC17, ATG5,
PPP2R1B, NHERF1, SLC8A3, CHMP3, GNAQ, SPPL3, COASY, ABCC4, EGFR, BCL2, AQP2, NOS1, STEAP3, MSR1, RRAGD, ARMCX3, LRP1, P2RY12, GNB1, TMED3, TPCN2, CFLAR, SNTB2, LYN, PECR,
SLC25A17, GGA3, CPT1C, WNT3A, CRB2, COMMD1, RAB7A, HK2, TMED10, HPS6, BIRC2, STBD1, MFSD12, ULK1, RDH14, CAVIN2, TRPM2, LTV1, TOMM40, ACSL6, WNT5B

Set: Whole membrane
